Organism: Caenorhabditis elegans
Source: Alliance of Genome Resources disease annotations
Evidence codes: IEA electronic annotation

Associated genes (9):
- cav-1 (Caveolin;Caveolin-1): implicated via orthology, IEA based on CAV1 (Hsa)
- cav-2 (Caveolin-2): implicated via orthology, IEA based on CAV1 (Hsa)
- haf-7 (HAlF transporter (PGP related)): implicated via orthology, IEA based on TAP2 (Hsa)
- haf-8 (HAlF transporter (PGP related)): implicated via orthology, IEA based on TAP2 (Hsa)
- sta-1 (Signal transducer and activator of transcription 1): implicated via orthology, IEA based on STAT4 (Hsa)
- top-2 (DNA topoisomerase 2 top-2): implicated via orthology, IEA based on TOP2A (Hsa)
- ver-1 (Protein ver-1): marker via orthology, IEA based on KDR (Hsa)
- ver-3 (Tyrosine-protein kinase receptor ver-3): marker via orthology, IEA based on KDR (Hsa)
- ver-4 (Tyrosine-protein kinase receptor ver-4): marker via orthology, IEA based on KDR (Hsa)

Further genes annotated to more specific terms (1):
mua-3

Disease: limited scleroderma
The least progressive form of SYSTEMIC SCLERODERMA with skin thickening restricted to the face, neck and areas distal to the elbows and/or knees, sparing the trunk. The CREST SYNDROME is a form of limited scleroderma.
Identifier: DOID:1577
Synonyms: limited cutaneous systemic sclerosis; limited systemic scleroderma; limited systemic sclerodermas; limited systemic sclerosis
Parent terms: is a systemic scleroderma
Child terms with annotated genes: CREST syndrome (1)
